Disease: pontocerebellar hypoplasia type 15
Species: Drosophila melanogaster
Database: Alliance of Genome Resources disease annotations
Description: A pontocerebellar hypoplasia that has material basis in homozygous or compound heterozygous mutation in the CDC40 gene on chromosome 6q21.
Identifier: DOID:0112326
Synonyms: PCH15
Parent terms: is a autosomal recessive disease; is a pontocerebellar hypoplasia
Evidence codes: IEA electronic annotation

Associated genes (1):
- CG6015 (uncharacterized protein): implicated via orthology, IEA based on CDC40 (Hsa)
